Organism: Homo sapiens
Source: Enrichr library CCLE Proteomics 2020
Set type: proteins with high abundance in a cell line or tissue by mass spectrometry
Resource: https://portals.broadinstitute.org/ccle

Genes (1045):
NR4A1, THOP1, TUBB4A, KDM6B, PIK3R1, TARBP1, CHAF1A, MDP1, STK38L, RANBP10, MS4A1, USP47, ITPR2, EIF5A, MIF, DDA1, SNRPC, CPAP, LRCH4, SUB1, UBBP4, SPAG7, DGKB, PRRC2C, BAP18,
MLST8, DNAJA1, PFDN2, CCDC50, PGD, SSNA1, BCL2L11, CBFB, CZIB, ATP2A3, PCNP, EPB41, ATXN2L, HBD, ADAT3, OGN, CIAO2B, EEFSEC, NFATC2IP, RNF187, URI1, BCL11A, ATP5PD, CBX3, GALT,
MIX23, NOPCHAP1, CRTC1, CORO6, WASHC2A, PAPPA2, DCP1A, HYAL2, PRCC, FNBP1, R3HCC1L, ABITRAM, LSM14A, LIN54, MRPL54, RELB, FADD, POLD4, LSM5, SNAPIN, ABCB11, RAE1, ITPA, RTF2, CRKL,
CLIC6, VAV2, PRDX1, ACAP2, MTPN, BLOC1S4, BLNK, RAPGEF1, CYB561A3, OVCA2, LYPLA2, BLOC1S5, ZBTB32, MAGEA9, UPF3B, IL16, PCMT1, DOCK8, TSLIG2, TRPT1, SRA1, RNF126, C15orf40, CD79B, CYTH1,
ALKBH8, UFC1, CWC15, UBXN1, CSTB, CAMKMT, ZNRD2, ABCB4, MTERF1, DOHH, LPXN, MAP4K1, RAD23A, MBD2, STIMATE-MUSTN1, LRSAM1, SNRPE, SYNGR3, CDK2, NCKAP1L, SERPINA1, CD7, PSME2, CCDC150, SYAP1,
STMN2, TDG, FUT3, GAB1, NTAN1, KMO, ADO, C1orf159, REL, SMAP1, ANO9, DTWD2, BLMH, CEP57, IKZF4, NCOA3, UBE2B, ASNSD1, PABIR2, BOP, KHSRP, OTUD5, PHPT1, SMNDC1, BUD13,
GRAP, NSUN5, SELL, H1-6, PFDN5, RPAP3, GLOD4, CUTC, CLTA, MED7, CARD16, NTHL1, NFATC2, POU2F1, SKA3, MYD88, RHOG, CCDC124, ESS2, SP4, PAXX, AKNA, RFXAP, DPH1, ST6GAL1,
VBP1, DEF6, STIP1, CDK4, DNAJC2, TTC1, PGGT1B, SASH3, CFL1, ATP2A1, TBCA, IRF8, CBLB, PGP, STEEP1, PLD4, CTPS2, FHIP2B, UBQLN1, JPT1, NUCKS1, EIF4ENIF1, SPI1, SMN1, ARAP1,
SPINK5, CD48, FLYWCH2, IRF2, SNAP29, TMC6, NSMCE2, RNF115, CHURC1, NUTF2, IRF2BP1, CENATAC, PAFAH1B2, SECISBP2, APOE, MYBL2, PRPSAP1, DNPH1, ZNF410, GATM, ATF1, GLCCI1, PEBP1, ZNF8, TERF2,
TRAF1, USP35, CDK3, PPP1R8, MCFD2, UBE2A, PSMC3, UBA5, PARG, DYNC1I1, RNASEH2A, FTSJ1, LIN37, CTSS, GRB2, DHPS, PLEKHG1, DDI2, PSMC4, MED29, ABI3, CAD, WASHC2C, NFKB1, CD84,
BTF3, FAM107B, ABHD6, CKS2, PAX5, NSMCE1, PA2G4, GTF2A1, VRK1, GPN2, RNASEH2C, HAUS1, CCDC180, TXNDC17, NCOA7, FXN, CD38, POT1, GPKOW, LENG9, ZNHIT3, LIMD2, USP38, FAU, FABP6,
PAAF1, RASSF6, TNRC6A, PPCDC, DNMT1, ENSA, KRCC1, MYL6B, PARVG, HIC2, CHMP4A, ZMAT5, SERPIND1, NSF, NGLY1, CASC3, LIAS, ACTG1, CDC25B, C19orf25, MOB1B, FBP1, ZNF91, TRAF3IP3, SDF2L1,
SP2, UBE2M, EPS15, KAT8, E2F4, PGK1, JMJD4, ACTR8, FDX2, CHAC2, COX5A, TMED8, FCRLA, MIA2, STYX, DGKA, DLGAP5, KLF16, NUFIP2, RNF181, CYRIA, SDE2, MAPT, NDUFB2, MRPL12,
WASH2P, ELP5, IRF4, EBF3, FBRS, ARHGAP30, CASP7, FKBPL, CTAG1A, SRP19, DENND2D, MAP2K7, TPD52, MNAT1, CPLX1, SP1, SNX12, GRIPAP1, FIZ1, DYM, ALOX5AP, NFKB2, HASPIN, BKGD, CCDC88C,
RANBP1, ZFAND1, YAF2, AVEN, SGTA, MBNL1, RPS27A, ACIN1, GMFB, METTL26, TOX4, TACC3, HBE1, ZNHIT2, POLR2I, ATP5F1D, TTC27, PAN2, TRPC4, EGLN1, ENTPD1, CIAPIN1, CWF19L1, MCRIP2, ARHGAP9,
E2F5, CCDC174, CARHSP1, TPRKB, CKS1B, PIH1D1, DOCK2, DENND1C, NFATC1, PPP1R2, LSM4, HCLS1, PPP1R14B, COMMD7, IQSEC1, TNFAIP8, SF3A2, AGAP2, SASH1, PPIA, SH3GL1, METTL1, UBQLN2, ZNF668, TDP2,
BOLA2, UPRT, CDKN2C, PSME3IP1, DPF1, RAD23B, HOXC4, SLC41A2, ITGAM, GTF3A, STMN4, ZNF724, NFKBIE, CELF2, RIPOR2, PYM1, CD300A, SOD1, ATG4C, CCT4, UQCRB, CLUH, BIN3, BID, UBE2D2,
UNK, AFTPH, ZUP1, CUEDC2, DDX11, SHFL, CREB1, NUBP1, ETNK1, SNX27, MED8, SERBP1, PODXL2, NCF1B, RAPGEF6, UBE2N, MRPS31, SYNRG, SAXO6, TRAFD1, SEPTIN6, MTHFR, TBC1D12, MDFIC, GTPBP3,
TREX1, UBA52, GRHPR, ZNRF2, DCTPP1, HK3, DFFA, GTSF1, CORO1A, LGALSL, DAP, STAT5B, ZNF414, EEF1B2, UNC119B, ZFP36, FGD3, POMP, SWAP70, COMMD6, STK4, OXR1, LARP4B, EDF1, MARCKSL1,
FGFR1OP2, NARF, FKBP3, LIPE, NSFL1C, UBE2I, USF1, CCDC117, NFATC3, C9orf78, AIMP1, POU2AF1, DENND1A, HS6ST1, UBA1, QTMAN, CD37, MRPL42, PNPO, CD79A, PRPSAP2, ZMAT2, WDCP, PSME1, MIEN1,
STAT6, MBD6, ARHGAP17, RAC2, MVB12A, CCP110, ACTMAP, SIT1, TAF10, CDK14, GMIP, PIK3AP1, TSSC4, LIMD1, THADA, IKZF1, SURF2, GDI2, IRF2BP2, PTGES3, RAB39B, DNAJC17, SRSF9, STAP1, PSPC1,
MOB3A, SH3BGRL, NELFE, NSMCE3, PRADC1, BTK, ZBP1, VAV1, PITPNM2, INPP5D, PPP5C, PLEK, ZCCHC4, MCMBP, UBE2D4, CARMIL2, KLF10, CCS, KIF21B, SGTB, DNAAF2, VHL, RBM42, KDM4B, SPIDR,
CD53, ANKK1, INPP5B, SLC3A1, UROS, CTTNBP2, GIGYF2, PPP4R4, PCBP3, CXCR4, PAN3, LARP4, MND1, SLC36A4, IDI1, DBNL, FAHD2B, CR1, FUS, BOLA1, HSF2, GINS3, IRAG2, MZB1, TPM3,
KCMF1, WNK2, ATG4B, INO80C, ADAT2, XRCC3, SMUG1, PDCD2L, ACYP1, DEMA1, OGFOD2, IFITM2, HYLS1, ING5, ZNF317, GPATCH8, PPFIBP2, UBQLN3, PTPN6, GATAD2B, BORCS7, ZNF207, ITSN2, PSMG2, ZFP37,
ERCC6L, VASP, EML4, ZSCAN12, CDC42SE2, HSPA14, CXXC5, APOC2, WASF2, BANF1, HEATR5B, ANKRD39, PDAP1, RSRC2, MOB2, UBE2G1, IKZF3, PAX2, TMEM135, EVL, C12orf43, RCHY1, TTC4, DUS3L, WDR4,
CMPK1, WAS, EIF3I, TRIR, BHLHE41, LZIC, STAU1, FBXO4, TATDN1, QTRT1, TMPO, KLF12, IAH1, TEN1, COX6B1, CCDC12, C1orf50, SRI, BIRC2, LRCH3, UBE2NL, SFTPD, MARCKS, SNAPC2, PPP1R35,
NFX1, JAKMIP1, POU2F2, CRLF3, ZNF813, TBC1D8B, CYFIP2, CD86, YRDC, COX5B, NELFA, RIPK3, NUDT1, ZFYVE19, OSTF1, DDX12P, SLBP, STMN1, PRR5, NOLC1, AGMAT, NOS1, FERMT3, CNBP, POLR1D,
CABLES1, SMAP2, SFXN2, FAM194C, PFDN6, RNF138, PQBP1, PPIP5K2, FBXO44, TBCEL, TIPIN, SSH2, YBX1, ZFAND2B, SPICE1, AARSD1, RIDA, CLPP, NEDD8-MDP1, MAZ, ILKAP, SLC25A42, SMYD3, PRKCD, GLRX3,
PARK7, IGBP1, ARHGAP25, CRIP1, DENR, RPL38, YBEY, ISCU, DPYSL5, COX17, PPA1, TNIP1, RPS12, UBAP2L, YJU2, PRRC2A, KIAA0586, MSTO1, ATP10D, PHF5A, RUNX3, CD70, ZNF706, IPO4, ELP6,
SIK3, SLC25A19, WDFY4, GMFG, CBL, PHOX2B, TIMM13, ALKBH4, RGN, STAT5A, POLB, LYPLA1, ACD, EIF4H, SF1, DNAJC8, UBR7, MRPS12, MED11, PNPLA2, CYBB, NAPG, VRK3, PRDX2, UBE2F,
LASP1, LRRC32, CASP1, ABCB1, SYF2, AK2, KNSTRN, ELMO1, NUBP2, SDHB, DNAJC7, ARHGAP15, RNASEH2B, TFEB, ANKRD36, PPP1R11, PTRHD1, MED19, CWC27, CGGBP1, BEND5, TCF3, LIN52, EIF1AD, COASY,
NSUN6, COMMD3, ZSCAN5A, ALDOC, CDV3, PTPRC, THYN1, MTSS1, HINT1, GAK, DDT, SYK, FSD1L, TATDN3, TLE5, EEF1A1P5, NIBAN3, CD74, TSTD1, POLR3K, PNMA5, GFER, CYTIP, PRKRIP1, DUS1L,
IGLC2, RABEPK, SHARPIN, RWDD4, WDR53, NAA38, TXNL1, ENO3, FCHSD2, CSK, EHD1, SH3BP1, TOR1AIP2, BCAS1, NUDCD2, ZNF143, PIN1, KBTBD8, EIF3G, IFIT2, VGLL4, TDRD1, FIP1L1, UBQLN4, CAPN7,
ARHGAP31, ALKBH6, IRF5, SP100, PIK3CB, LENG1, PPIP5K1, BLOC1S3, UBAP2, CPEB4, CHFR, EIPR1, DNAJC12, PASK, SNX15, ATP5IF1, CAAP1, TSC22D4, SAP18, WDR74, ID3, NDUFAF2, ADRM1, RAVER1, ATE1,
EPOP, PPM1L, CD83, NOSIP, MAP2K3, UBXN2A, NCAPH, SNX29, SAMSN1, BACH1, PPIH, HOXC8, SERPINB9, PIM2, PSMD4, SRRM1, OTUD6B, LCP1, TRAK1, OTX1, TRAPPC6A, KNL1, PMF1-BGLAP, NSRP1, RPS28,
ZNF433, ADI1, FDPS, RPS21, GADD45GIP1, HDIP1, NDOR1, RFC5, RASSF2, KTI12, SIKE1, ZC3H12A, BLOC1S2, VTN, TRAF4, ZNF830, PIN4, SH2D3C, TP53RK, RNF41, PPFIA3, DENND3, PDCD4, MAML1, MASTL,
FABP5, RBAK, C1orf122, ZBTB7A, PAICS, SPATA2, FAM117A, TASP1, RCSD1, ICAM3, GPATCH2, CCDC9, LSM7, BCL3, UFM1, ADPRH, RNF113A, RAB28, PIK3CA, OS9, JPT2, LSP1, NDE1, ZNF670, SS18,
UBE2L3, TTF2, LCK, GEMIN7, MYG1, PLG, TMA7, RASGRP2, SLC35E2B, LHPP, LARP1B, PDLIM1, ACAP3, PDE12, VPS4A, CRTC2, ZNF688, MRPS18C, ACP1, ASPSCR1, SLIRP, KHDC4, CDK13, DAZAP2, FOXJ3,
TCEA1, IPO11, CCDC28B, ALKBH3, IGHM, EIF4B, PREX1, DCTN2, CHMP4B, ENO1, NSL1, VAV3, RANGRF, LAGE3, CHAC1, SZRD1, NEDD9, ZNF511, ZFAND6, ALG13, MITF, HBA1, CCDC86, DNAJB1, QTRT2,
ACAT1, AIP, MRPS33, HEXIM2, TIMM8B, WIPF1, PPM1E, PFN1, NEK9, UBXN2B, PRKCB, ECHDC3, RANBP3, CORO7, BIRC5, SYTL1, IRF3, RPAP1, PLEKHA2, NRBF2, BICRAL, CFAP97, ZPR1, RDH14, SIX5,
PLEKHF2, HIKESHI, ARL3, OSGEP, DBI, PSMD9, TIMCC, SP140, BORCS8, GRAP2, DUSP12, RASAL3, SNW1, BORCS6, SUMO2, UBE2L6, SLC7A6OS, PLCG2, DCTN6, NCOR1, CFAP418, KIAA1143, CIAO3, RBM23, ANAPC16,
PFDN1, ALDH8A1, ZC3H4, SUPT4H1, IKZF2, DOK3, CNOT4, PGLS, TROAP, EIF2D, RESF1, SVBP, PPM1A, NUSAP1, KLHL9, SYDE1, GRPEL1, ARHGEF6, IGKC, PCSK5

Gene set: REC1 HAEMATOPOIETIC AND LYMPHOID TISSUE TenPx34
